Organism: Homo sapiens
Source: miEAA, TransmiR Transcription factors precursor

microRNAs (10):
hsa-mir-4734, hsa-mir-3677, hsa-mir-6755, hsa-mir-940, hsa-mir-4485, hsa-mir-1256, hsa-mir-6784, hsa-mir-4726, hsa-mir-6769a, hsa-mir-7-3

microRNA set: SGF29
